GO term: foam cell differentiation
Species: Canis lupus familiaris
Database: Gene Ontology annotations
Description: The process in which a relatively unspecialized cell acquires the specialized features of a foam cell. A foam cell is a type of cell containing lipids in small vacuoles and typically seen in atherosclerotic lesions, as well as other conditions.
Identifier: GO:0090077
Parent terms: is a cell differentiation
Child terms with annotated genes: macrophage derived foam cell differentiation (1)
Aspect: biological process
Evidence codes: IEA electronic annotation

Genes annotated directly (1):
- SAMD1 (sterile alpha motif domain containing 1): involved in, IEA

Further genes annotated to more specific terms (1):
WNT5A
